Organism: Mus musculus
Source: Mouse Genome Informatics, Mammalian Phenotype annotations of single-gene genotypes

Genes whose perturbation gives this phenotype (17):
- Clock (clock circadian regulator): Clock<m1Jt>/Clock<m1Jt> PMID:15296754
- Gnrhr (gonadotropin releasing hormone receptor): Gnrhr<tm1(GNRHR1)Xen>/Gnrhr<tm1(GNRHR1)Xen> PMID:23632635
- Timp1 (tissue inhibitor of metalloproteinase 1): Timp1<tm1Pds>/Timp1<tm1Pds> PMID:10952938
- Cnr1 (cannabinoid receptor 1): Cnr1<tm1Zim>/Cnr1<tm1Zim> PMID:18833324
- Ncoa1 (nuclear receptor coactivator 1): Ncoa1<tm1.1Hkaw>/Ncoa1<tm1.1Hkaw> PMID:15312245
- Lhcgr (luteinizing hormone/choriogonadotropin receptor): Lhcgr<tm1Zmlei>/Lhcgr<tm1Zmlei> PMID:11145749
- Esr1 (estrogen receptor 1 (alpha)): Esr1<tm1Ksk>/Esr1<tm1Ksk> PMID:8584021; Esr1<tm1Ksk>/Esr1<tm1Ksk> PMID:11784006; Esr1<tm1Geog>/Esr1<tm1Geog> PMID:18339713; 6 more
- Gnrh1 (gonadotropin releasing hormone 1): Gnrh1<tm1.1Hjn>/Gnrh1<tm1.1Hjn> PMID:21368045
- Sult1e1 (sulfotransferase family 1E, member 1): Sult1e1<tm1Song>/Sult1e1<tm1Song> PMID:15685171
- Pappa (pregnancy-associated plasma protein A): Pappa<tm1Cac>/Pappa<tm1Cac> PMID:20130263
- Gprc6a (G protein-coupled receptor, family C, group 6, member A): Gprc6a<tm1Ldq>/Gprc6a<tm1Ldq> PMID:19050760
- Inha (inhibin alpha): Inha<tm1Bay>/Inha<tm1Bay> PMID:12855748
- Cmklr2 (chemerin chemokine-like receptor 2): Cmklr2<tm1.1Dgen>/Cmklr2<tm1.1Dgen> PMID:29793502
- Hoxa5 (homeobox A5): Hoxa5<tm1Rob>/Hoxa5<tm1Rob> PMID:22315454
- Crybb2 (crystallin, beta B2): Crybb2<tm1Itl>/Crybb2<tm1Itl> PMID:25245288
- Nr1h3 (nuclear receptor subfamily 1, group H, member 3): Nr1h3<tm1Djm>/Nr1h3<tm1Djm> PMID:19325005
- Nos3 (nitric oxide synthase 3, endothelial cell): Nos3<tm1Plh>/Nos3<tm1Plh> PMID:10377046; Nos3<tm1Plh>/Nos3<tm1Plh> PMID:9607805

Phenotype: increased circulating estradiol level
greater than the normal blood concentration of this most potent naturally occurring estrogen in mammals
Identifier: MP:0005182
Synonyms: increased circulating oestradiol level
Parent terms: is a increased circulating estrogen level; is a abnormal circulating estradiol level
